GO term: adenosine receptor binding
Species: Gallus gallus
Database: Gene Ontology annotations
Description: Binding to an adenosine receptor.
Identifier: GO:0031685
Parent terms: is a G protein-coupled receptor binding
Child terms with annotated genes: A1 adenosine receptor binding (2); A2A adenosine receptor binding (1)
Aspect: molecular function
Evidence codes: IEA electronic annotation

Genes annotated directly (2):
- CECR1 (cat eye syndrome chromosome region, candidate 1): enables, IEA
- USP4 (ubiquitin specific peptidase 4): enables, IEA

Further genes annotated to more specific terms (3):
- P2RY1 (purinergic receptor P2Y1)
- P2RY2 (purinergic receptor P2Y2)
- OSGIN1 (oxidative stress induced growth inhibitor 1)
